# NFKB1 (nuclear factor kappa B subunit 1)

Organism: Homo sapiens
Source: ChEA3 tissue library, brain
Content: genes co-expressed with the factor in samples of this tissue

Co-expressed genes (300):
NMNAT1P4, NCOA2, TAS1R2, HSPA9, PTGDR, OR51H1, MYOF, TLN1, AC016700.4, RP11-114M5.1, PFN1, ASH1L, RP11-536C10.11, CAVIN1, RP11-77B22.1, RP11-805L22.1, AKIRIN1P2, TNFRSF12A, HAUS4P1, AKAP8, EIF5A, PPP1R14B, PIEZO1, ACTN1, OSMR,
NIBAN2, BRAP, PLAU, LGALS2, MYO1C, SNX18P25, LHFPL1, TXNRD1, SLC10A3, ACTN4, EIF4G1, MYH9, PXN, ARPC1B, SDC1, RTL3, GJD3, TTL, LIF, DEFB118, ITPR3, UAP1, VCP, EEF1A1P39, PTBP1,
PRDX3P2, BCL2L12P1, FOSL1, HHEX, SH2B3, RP11-295P22.2, IRAK1, YBX1P5, RP11-509M23.1, LOXL2, TGFBR2, G6PD, LL0XNC01-73E8.1, ITGB1, KRT80, NOL6, CSF1, CTD-2542C24.14, AREG, WDR1, TAGLN2, SURF4, ETS1, NNMT, UNC93B6,
CHPF2, MTND4P5, KRT7, S100A16, CSTB, RP11-5O23.1, PLP2, CAPN2, DCUN1D2, LOX, RP11-145A3.4, ITGA3, RHOD, CAV1, RP11-288G3.4, P4HB, AC009238.8, ERRFI1, PDIA3, EMP1, IGSF23, LAMB3, PURB, AC005336.4, EHBP1L1,
TAP2, DDX54, EIF3B, SDC4, ASPH, TRAM2, FAM120A, SRRT, RP11-151G12.2, LRRC59, GBP1, OR5AK1P, TXNDC5, TBC1D21, TFDP1, RP11-169K19.1, CDKN2A, OR4D10, HMGA1, SLC4A2, HEXB, S100A11, EIF4A1, NABP2, RPS12P2,
KRTAP2-3, RIOK3P1, SQOR, FN1, NDUFA9P1, UBE3C, HDLBP, FOXC2, RPS26, MT1B, RP11-298A10.2, C19orf33, NSUN2, ATF3, IPMKP1, SERPINE1, ADAMDEC1, RP3-369A17.2, FLNC, GRN, CTD-2165H16.3, TGM2, RPL6, GPRC5A, DNAJC25-GNG10,
HMGN2P35, XXBAC-BPG246D15.9, CERS2, TGFB1, ZFRP1, IGHVII-23-1, PABPC1, PERM1, PTPN1, TUBB6, CST6, PVR, CKAP4, CTAGE8, TRBV5-4, HMGN2P21, SBNO2, SLC13A2, HCG4P7, CCN1, TMED9, LRP10, KRT8P18, DNTTIP1, RP11-67H24.1,
TKT, THBS1, CDK2AP1, TOMM20P4, POLD1, RPL7AP71, SFN, PKM, LASP1, SHC1, GATC, AC016708.2, RP11-96A1.4, GJB3, CTSZ, FZD6, CALR, TRIM51HP, SLC52A2, POFUT1, MROH5, MCL1, NT5E, MSN, PSMD2,
VEGFC, THAP12P3, LA16C-60G3.7, CIMAP1A, BNIP3P40, MYBL2, TPM4, RPS2, RPL12P38, RNF40, RRBP1, PLCB3, RPS2P55, CD151, NLRX1, ST13P12, TCIRG1, MGAT4B, OXCT1, RP11-3K24.2, GADD45A, GNAI2, IER3, ATP13A3, ANPEP,
LHFPL2, NME2, HM13, TNFRSF1A, MVK, FLNA, PLOD2, ELAC2, IL24, AHNAK, CTSL, MRPL14, CD109, TGFBI, RPS8P3, COL8A1, TOR4A, TPT1P2, PSG9, LOC102724594, CHTF8, VAMP3, PLEKHG4, TRIM25, ZNF561,
PIP5K1A, SPR, NKX2-8, MFSD12, HDGF, TMEM238, CSF2, FBL, ECE1, FLNB, RP11-443P15.2, SLC39A14, AC011406.2, COPZ2, HYAL2, PTGER2, IPO8P1, MAP2K3, PYGL, CCND1, BACE2, ITGA5, AHR, EPHA2, VARS1,
RWDD1, SRXN1, HSF1, EHD2, AC090498.1, LAMC1, CLPTM1L, CAV2, SLC45A3, ITGB3, MARVELD1, S100A6, SNX12, KDELR2, CTD-3092A11.1, LAMP1, HLA-A, ABC13-48559800H2.1, HNRNPUL1, APH1A, MMP14, EHD4, PHF19, SEC61A1, SUPT4H1
